Disease: Charcot-Marie-Tooth disease type 2E
Species: Rattus norvegicus
Database: Rat Genome Database disease ontology annotations
Description: A Charcot-Marie-Tooth disease type 2 that has material basis in heterozygous mutation in the light polypeptide neurofilament protein gene (NEFL) on chromosome 8p21.
Identifier: DOID:0110165
Synonyms: autosomal dominant Charcot-Marie-Tooth disease type 2E; Charcot-Marie-Tooth disease, axonal, Type 2E; Charcot-Marie-Tooth neuropathy type 2E; CMT 2E; CMT2E
Parent terms: is a Charcot-Marie-Tooth disease type 2; is a autosomal dominant disease
Evidence codes: ISO sequence orthology; ISS sequence or structural similarity

Genes annotated directly (1):
- Nefl (neurofilament light chain): ISO from CTD; ISO from OMIM; ISO from ClinVar PMID:10841809; 1 more
